glutathione peroxidase activity
Dictyostelium discoideum, Gene Ontology annotations

Catalysis of the reaction: 2 glutathione + H2O2 = oxidized glutathione + 2 H2O.

Identifier: GO:0004602
Parent terms: is a peroxidase activity
Aspect: molecular function
Evidence codes: IBA biological aspect of ancestor

Genes annotated directly (1):
- DDB_G0290291 (hypothetical protein): enables, IBA
